Organism: Homo sapiens
Source: CellMarker 2.0
Tissue: Gut
Condition: normal

Marker genes (1):
- CD27 (CD27 molecule): experiment (PMID 33274676)

Cell type: Memory B cell, Gut
Cell Ontology: CL:0000787
Papers: Neonatal gut colonization by Bifidobacterium is associated with higher childhood cytokine responses. Gut microbes 2020 (PMID 33274676)
